Set: Malignant Desmoplastic Melanoma
Species: Homo sapiens
Database: Harmonizome dataset DisGeNET Gene-Disease Associations
Link: https://www.disgenet.org/browser/0/1/0/C0334439
Set type: disease
Association: gene-disease associations curated from genetic association studies
Measurement: genetic association by data aggregation from genome-wide association and other genetic association studies

Genes (7):
S100A1, BRAF, TYR, PMEL, SOX10, RET, S100B
